GO term: negative regulation of macrophage migration
Species: Sus scrofa
Database: Gene Ontology annotations
Description: Any process that stops, prevents or reduces the frequency, rate or extent of macrophage migration.
Identifier: GO:1905522
Synonyms: down regulation of macrophage migration; down-regulation of macrophage migration; downregulation of macrophage migration
Parent terms: is a negative regulation of mononuclear cell migration; is a regulation of macrophage migration
Regulates: negatively regulates macrophage migration
Child terms with annotated genes: negative regulation of macrophage chemotaxis (3); negative regulation of microglial cell migration (1)
Aspect: biological process
Evidence codes: IEA electronic annotation

Genes annotated directly (1):
- EMILIN1 (elastin microfibril interfacer 1): involved in, IEA

Further genes annotated to more specific terms (3):
C5, MIF, STAP1
